Compound: CAMIZESTRANT
Species: Homo sapiens
Database: Probes & Drugs

Targets (5):
- CYP2D6 (cytochrome P450 family 2 subfamily D member 6 (gene/pseudogene)): biochemical pActivity 5.37
- CYP3A4 (cytochrome P450 family 3 subfamily A member 4): biochemical pActivity 5.66
- ESR1 (estrogen receptor 1): degrader, antagonist; biochemical pActivity 9.8; cellular pActivity 9.77; drug target
- HRH3 (histamine receptor H3): cellular pActivity 6.48
- KCNH2 (potassium voltage-gated channel subfamily H member 2): biochemical pActivity 8.68
